Organism: Macaca mulatta
Source: Gene Ontology annotations
Aspect: molecular function
Evidence codes: IEA electronic annotation

Genes annotated directly (3):
- LIG4: enables, IEA
- LIG1: enables, IEA
- LIG3: enables, IEA

GO term: DNA ligase activity
Catalysis of the formation of a phosphodiester bond between the 3'-hydroxyl group at the end of one DNA chain and the 5'-phosphate group at the end of another. This reaction requires an energy source such as ATP or NAD+.
Identifier: GO:0003909
Parent terms: is a ligase activity, forming phosphoric ester bonds; is a catalytic activity, acting on DNA
Child terms with annotated genes: DNA ligase (ATP) activity (3)
